Disease: hematopoietic system disease
Species: Mus musculus
Database: Alliance of Genome Resources disease annotations
Description: A disease of anatomical entity that has material basis in hematopoietic cells.
Identifier: DOID:74
Synonyms: Blood Disease; blood diseases; blood disorder; blood dyscrasia; disease of haematopoietic system; disease of hematopoietic system
Parent terms: is a disease of anatomical entity; is a Hemic and Lymphatic Diseases
Child terms with annotated genes: Kabuki syndrome (2); pancytopenia (5); blood coagulation disease (369); anemia (289); Rh isoimmunization (1); blood group incompatibility (1); bone marrow disease (341); blood protein disease (227); polycythemia (30); polyagglutination (1); Hematologic Neoplasms (507); acanthocytosis (1); leukocyte disease (333)
Further genes annotated only to more specific terms: 979
Evidence codes: IEA electronic annotation

Associated genes (30):
- Xk (X-linked Kx blood group antigen, Kell and VPS13A binding protein): implicated via orthology, IEA based on XK (Hsa)
- B3galnt1 (UDP-GalNAc:betaGlcNAc beta 1,3-galactosaminyltransferase, polypeptide 1): implicated via orthology, IEA based on B3GALNT1 (Hsa)
- Cyp2c29 (cytochrome P450, family 2, subfamily c, polypeptide 29): implicated via orthology, IEA based on CYP2C19 (Hsa)
- Serpine1 (serine (or cysteine) peptidase inhibitor, clade E, member 1): implicated via orthology, IEA based on Serpine1 (Rno)
- Gstp2 (glutathione S-transferase, pi 2): implicated via orthology, IEA based on GSTP1 (Hsa)
- Abo (ABO, alpha 1-3-N-acetylgalactosaminyltransferase and alpha 1-3-galactosyltransferase): implicated via orthology, IEA based on ABO (Hsa)
- Mefv (Mediterranean fever): implicated via orthology, IEA based on MEFV (Hsa)
- Gstm2 (glutathione S-transferase, mu 2): implicated via orthology, IEA based on GSTM1 (Hsa)
- Vdr (vitamin D (1,25-dihydroxyvitamin D3) receptor): implicated via orthology, IEA based on vdra (Dre)
- Bcl2l1 (BCL2-like 1): marker via orthology, IEA based on BCL2L1 (Hsa)
- Ugt1a1 (UDP glucuronosyltransferase 1 family, polypeptide A1): implicated via orthology, IEA based on UGT1A1 (Hsa)
- B4galnt2 (beta-1,4-N-acetyl-galactosaminyl transferase 2): implicated via orthology, IEA based on B4GALNT2 (Hsa)
- Mthfr (methylenetetrahydrofolate reductase): implicated via orthology, IEA based on MTHFR (Hsa)
- Cyp2c37 (cytochrome P450, family 2. subfamily c, polypeptide 37): implicated via orthology, IEA based on CYP2C19 (Hsa)
- Pon1 (paraoxonase 1): implicated via orthology, IEA based on PON1 (Hsa)
- Pklr (pyruvate kinase liver and red blood cell): implicated via orthology, IEA based on PKLR (Hsa)
- Muc1 (mucin 1, transmembrane): marker via orthology, IEA based on MUC1 (Hsa)
- Cyb5b (cytochrome b5 type B): implicated via orthology, IEA based on cytb-5.1 (Cel)
- Cyp2c38 (cytochrome P450, family 2, subfamily c, polypeptide 38): implicated via orthology, IEA based on CYP2C19 (Hsa)
- Cyb5a (cytochrome b5 type A (microsomal)): implicated via orthology, IEA based on cytb-5.1 (Cel)
- Etv6 (ets variant 6): implicated via orthology, IEA based on ETV6 (Hsa)
- Gstm6 (glutathione S-transferase, mu 6): implicated via orthology, IEA based on GSTM1 (Hsa)
- Cyp2c39 (cytochrome P450, family 2, subfamily c, polypeptide 39): implicated via orthology, IEA based on CYP2C19 (Hsa)
- Cyp2c50 (cytochrome P450, family 2, subfamily c, polypeptide 50): implicated via orthology, IEA based on CYP2C19 (Hsa)
- A4galt (alpha 1,4-galactosyltransferase): implicated via orthology, IEA based on A4GALT (Hsa)
- Gstm3 (glutathione S-transferase, mu 3): implicated via orthology, IEA based on GSTM1 (Hsa)
- Gstt1 (glutathione S-transferase, theta 1): implicated via orthology, IEA based on GSTT1 (Hsa)
- Gstp1 (glutathione S-transferase, pi 1): implicated via orthology, IEA based on GSTP1 (Hsa)
- Gstp3 (glutathione S-transferase pi 3): implicated via orthology, IEA based on GSTP1 (Hsa)
- Gstm1 (glutathione S-transferase, mu 1): implicated via orthology, IEA based on GSTM1 (Hsa)
